# B-Cells Function in Systemic Scleroderma

Organism: Homo sapiens
Source: Enrichr library Elsevier Pathway Collection
Set type: genes taking part in a curated pathway
Resource: http://www.transgene.ru/disease-pathways/

Genes (69):
AICDA, AKT1, BCL10, BLNK, BTK, CARD11, CD19, CD22, CD40, CD40LG, CD72, CD79A, CD79B, CREB1, FOS, GRB2, IKBKB, IL10, IL10RA, IL13, IL13RA1, IL2, IL2RA, IL2RB, IL2RG,
IL4, IL4R, IL5, IL5RA, IL6, ITPR1, JAK1, JAK2, JAK3, JUN, LAT, LILRB3, LYN, MALT1, MAP2K1, MAP2K2, MAP2K3, MAP2K7, MAP3K1, MAP3K14, MAP3K7, MAP3K8, MAPK1, MAPK14, MAPK3,
MAPK9, NFATC2, NFKBIA, PAK1, PDPK1, PIK3AP1, PLCG2, PRKCB, PTPN6, RAC1, RAF1, RASGRP3, SOS1, STAT5A, STAT6, SYK, TRAF6, TYK2, VAV1
